cadherin binding involved in cell-cell adhesion
Homo sapiens, Harmonizome dataset GO Molecular Function Annotations 2025

Link: http://amigo.geneontology.org/amigo/term/GO:0098641
Set type: molecular function
Association: gene-molecular function associations from curated gene annotations
Measurement: association by literature curation

Genes (18):
ANXA1, ANXA2, BAIAP2, BAIAP2L1, CDC42EP1, CNN3, EPCAM, KRT18, PAK4, PDLIM1, PDLIM5, PKP3, PPP1CA, RAB10, S100A11, STXBP6, TMOD3, TRIM29
